Transcription factor: THAP11 (THAP domain containing 11)
Species: Homo sapiens
Database: ChEA3 tissue library, innate immunity
Content: genes co-expressed with the factor in samples of this tissue

Co-expressed genes (300):
FAM50B, UBL4A, ALG12, ZSCAN21, UCP3, KCNJ12, AGAP10P, OSBPL7, IGKV1-9, MATN1, HDAC3, DPH7, RP11-677M14.6, RNF43, NMD3P1, RP11-151H2.3, TREML2, RP11-236P24.1, CTD-2643K12.1, PCGF7P, SRMP2, FAM90A18, FAM90A19, FAM90A16, CCDC187,
FAM90A9, RP11-480N24.4, RPS3AP41, RP11-142L1.3, EEF1DP6, OR11H12, OR2AO1P, RP11-1084A12.1, SHLD2P2, RP11-1060J15.3, HMGB1P7, HMGB1P16, CH17-60O17.7, RP11-50E11.2, RPL36AP13, DAO, RPL32P26, RPS6P16, TOP3A, RPS6P7, MROH2B, XBP1P1, ESAM, RP11-73E6.2, OR11H13P,
FTLP15, OBSCN-AS1, MBD3L3, MYO18B, AC003006.7, DBIL5P2, RP11-834C11.7, RP11-766H1.1, SYCE2, RP11-175P19.2, RP11-432M8.18, EMBP1, OTP, ANKFN1, TEX12, XRCC6P2, OR2A7, SLC35A4, ST13P5, RP11-383F6.1, RP11-347J14.4, RGS14, RPSAP18, RP11-472B18.1, ZNF559,
DND1P1, PRICKLE3, RPS26P56, TRAV29DV5, HERPUD2, LYG2, RP5-1009N12.1, TULP1, NME9, MTND5P5, SLC23A3, SNX21, ZNF460, RP13-585F24.1, RP11-767N6.2, DDX19B, SPPL2B, PRORSD1P, ANAPC4, ALKBH4, PIGFP2, CFAP65, LAMTOR1, PRPF31, MBLAC1,
RP11-464D20.2, CCS, IGHV3-30, WFDC3, H3C6, PARN, SWSAP1, FBXL9P, PPP1R14D, SNAPC2, SYPL2, CTD-2542C24.2, GDE1, DPPA3, AC007969.5, RP11-95J11.1, NFX1, GFRAL, TMEM39B, PNPO, FRAT2, EIF3EP2, THAP12P9, RPS11P6, MPST,
VN1R2, ZRSR2P1, NRM, STRIP1, SOSTDC1, SLC25A1, NOXO1, PDLIM2, ATG16L2, CTRL, VPS16, CEP164P1, TMEM129, SMIM22, AGK, CKLF-CMTM1, RGS19, TYW1, MRPL43, DNAL4, OGFOD2, YPEL3, TOMM6, EHMT1, RP11-253E3.1,
GLRXP3, LIMD2, PPP1CA, RP11-111H13.1, OR11A1, UNC119, UNC45B, MRPL9, RPL17P33, RP11-209M4.1, FAM238B, MTHFSD, MIF4GD, RPSAP49, RNF121, TANGO2, ZNF780B, ANKRA2, FAM32A, REEP4, CPNE1, MGME1, AAMP, UBAC1, ASB13,
SAMM50, POLL, FAM90A24, HSD17B7P2, TIPE2, TTC7A, ART3, BRICD5, SNTN, SUOX, SMARCD2, RP11-64D22.1, RP11-364B6.2, IMP3, TK2, NUDT2, ABCF3, SELPLG, CARM1LP, PYCARD, SACK1C, SIPA1, PDCD6, PABPC1P11, TCEAL1,
LSM4, CMTM7, CLPP, PREB, ADPRH, ATP6V1G1P7, SHARPIN, SPIDR, USP29, ZNF587B, RIOX2, DOK2, C15orf61, PIGS, AGPAT2, MOV10L1, MRPL38, HYAL2, CIAPIN1, CYB5R1, CIAO3, ZNF592, DCPS, AKIP1, RNF166,
FASTKD5, KIAA2013, TSACC, HAGH, BUB3, ABHD8, SHROOM1, STX10, DOK1, BANK1, HMGB1P8, GDF5, RITA1, RP3-340H11.2, UFC1, TEX11, IGSF1, PANO1, DRC5, PNKP, HGH1, IL20RB, ISCU, RNH1, C8orf74,
RPL32P29, RP11-293I14.2, TRIM65, CCDC69, SCAP, ZNF343, PGP, DPH2, GSTP1, TEX264, SAC3D1, GGA2, LIN7B, SDHA, DEDD2, COG4, SCAMP3, MED18, BLOC1S4, RP11-10L12.2, MAP3K3, SNX17, ITFG2, IDNK, SDF2,
FAM9C, RPS19BP1, MRPL34, IFFO1, TRIM27, NKRF, CDK2AP2, POLD4, POU6F2, ARHGAP9, RTF2, TMEM42, CCDC106, INTS15, RAB34, NLRX1, CTD-2568A17.1, ESS2, SIGIRR, ALG1, HHEX, FAM90A1, VSIR, TADA2A, ZNF263
